# positive regulation of hydrogen peroxide biosynthetic process (GO:0010729)

Organism: Mus musculus
Source: miEAA, GO Annotations indirect mature

microRNAs (15):
- mmu-miR-101a-3p
- mmu-miR-1192
- mmu-miR-1195
- mmu-miR-199a-3p
- mmu-miR-21a-5p
- mmu-miR-23b-3p
- mmu-miR-26a-5p
- mmu-miR-26b-5p
- mmu-miR-3065-5p
- mmu-miR-3082-5p
- mmu-miR-3089-5p
- mmu-miR-495-3p
- mmu-miR-668-3p
- mmu-miR-713
- mmu-miR-759
